Organism: Mus musculus
Source: Gene Ontology annotations
Aspect: biological process
Evidence codes: IMP mutant phenotype

Genes annotated directly (1):
- Tmtc4 (transmembrane and tetratricopeptide repeat containing 4): acts upstream of or within, IMP (occurs in cochlea) PMID:30188326

GO term: outer hair cell apoptotic process
Any apoptotic process in an outer hair cell.
Identifier: GO:1905584
Synonyms: cochlear outer hair cell apoptotic process
Parent terms: is a neuron apoptotic process
